GO term: regulation of cell adhesion
Species: Candidozyma auris
Database: Gene Ontology annotations
Description: Any process that modulates the frequency, rate or extent of attachment of a cell to another cell or to the extracellular matrix.
Identifier: GO:0030155
Parent terms: is a regulation of cellular process
Regulates: regulates cell adhesion
Child terms with annotated genes: regulation of cell-cell adhesion (3); positive regulation of cell adhesion (3)
Aspect: biological process
Evidence codes: IMP mutant phenotype

Genes annotated directly (1):
- UME6: acts upstream of or within, IMP PMID:39297645

Further genes annotated to more specific terms (3):
- B9J08_002068
- B9J08_003611
- MUB1
